Set: 16498405-TableS10
Species: Homo sapiens
Database: Harmonizome dataset GeneSigDB Published Gene Signatures
Study: PMID:16498405
Link: http://genesigdb.org/genesigdb/signaturedetail.jsp?signatureId=16498405-TableS10
Set type: PubMedID
Association: gene-PubMedID associations by PubMedID of publication reporting gene signature
Measurement: association by data aggregation

Genes (599):
ABHD12, ABHD13, ABL1, ABLIM1, ABR, ACADVL, ACSL1, ACTB, ACVR2A, ADAMTS5, ADIPOR2, ADM, AIMP2, AIP, AKT3, ALAS2, ALDH1L1, AMN, ANGEL2, ANKRD33B, ANKS1A, ANP32A, ANXA3, ANXA6, APIP,
APLNR, APP, ARL3, ARL5A, ARMC1, ARMCX3, ARPC3, ARPC5, ASRGL1, ATAD1, ATP1A1, ATP1B1, ATP2A2, ATP5F1A, ATP5F1C, ATP5IF1, ATP5MC3, ATP6V0E1, ATP6V1G1, ATP9A, B3GNT2, BCAM, BCAS2, BCL10, BGN,
BIRC6, BLMH, BLTP3B, BMP7, BNIP2, BRD2, BSG, C16orf54, C19orf12, C19orf53, C1GALT1C1, C1QBP, CACUL1, CALD1, CALM2, CAPN1, CAPN2, CARD10, CAVIN2, CBLN3, CCN1, CCN2, CCNC, CCNL1, CD151,
CD200, CD24, CD320, CD37, CD63, CD81, CD93, CDC42, CDC42BPA, CDC42EP2, CDC42SE1, CDH16, CDH5, CDK1, CDKN1C, CDO1, CEMIP2, CENATAC, CENPK, CEP83, CFAP45, CFD, CHAC2, CHIC1, CHN1,
CHORDC1, CITED2, CKB, CLASP2, CLK1, CLPB, CMTM6, CMTM8, CNKSR3, CNTLN, COL26A1, COL3A1, COL4A1, COL4A5, COMMD1, COPB2, CPE, CPSF2, CRK, CRYAB, CS, CST3, CTBP1, CTDSPL, CTDSPL2,
CTNNB1, CTRB1, CTSH, CTSL, CUL4A, CX3CL1, CXCL12, CYCS, CYP4B1, DAG1, DDOST, DDX50, DGCR6, DKC1, DLGAP1, DLK1, DNAJA1, DNAJA2, DNAJB9, DNAJC8, DNMT3A, DPH5, DPP4, DRAM1, DRC4,
DTX2, DUSP1, DUSP5, DUSP6, DYNLT1, E2F3, EBNA1BP2, ECH1, EDNRB, EEF1A1, EFNB1, EGR1, EHD3, EHMT2, EIF3A, EIF4E, ELAVL1, ELK4, ELP3, EMG1, ENOPH1, ENPEP, ENSA, EPHB4, EPHX1,
ERAP1, ERGIC3, ERMP1, ESM1, ESR1, ETS2, EXOC3L2, EXTL3, EZR, FAAP100, FAH, FAM117B, FAM171A1, FAM216A, FAM53C, FBXO4, FBXO5, FBXW2, FCF1, FDPS, FERMT2, FGD1, FGFBP1, FHIP2A, FMO5,
FMR1, FOS, FOXC2, FTH1, GABPB2, GADD45B, GADD45G, GAK, GALM, GALNT1, GALNT10, GAS1, GEN1, GFM1, GGPS1, GLCCI1, GLG1, GLUD1, GNA12, GNA13, GNAI3, GNAS, GNB1L, GPR108, GPX1,
GPX3, GSN, GSTA4, GSTM1, GTF2E1, GTF2E2, GTF2I, HBEGF, HDIP1, HIPK1, HLA-DQA1, HMGCR, HMGCS2, HMGN1, HNRNPA3, HNRNPDL, HOPX, HOXD8, HP1BP3, HSD17B2, HSP90AB1, HSPA4L, HSPA9, HTRA1, IDH2,
IER2, IER3, IFI27L1, IGFBP7, IQGAP2, IRAK1, IRF1, IRF7, ITGA8, ITGB5, ITM2B, JAZF1, JPT1, JUN, JUNB, KANK4, KCTD2, KIAA2013, KIF5B, KLF4, KLK1, KLKB1, KNSTRN, LAMC1, LARS2,
LCOR, LGALS3BP, LGR4, LIMS1, LIPA, LMCD1, LRRC28, LRRC49, LRRFIP1, LSP1, LTV1, LY6E, MAGI2, MAGOH, MAML2, MAP3K1, MARK3, MASTL, MAT2A, MBNL1, MBOAT7, MCL1, MCOLN1, MED16, MED21,
MEF2C, MEIS2, MEX3C, MMP23B, MNDA, MON2, MRC1, MRPS15, MTMR2, MTR, MYCT1, MYO1D, MYO3A, MYOM1, MYOM2, N4BP2, NAA38, NCAPH2, NCF2, NDFIP1, NDRG1, NELL2, NES, NFKBIZ, NFRKB,
NHERF1, NHLRC2, NID2, NINJ1, NIPAL3, NISCH, NONO, NPHS2, NPNT, NPR3, NPRL3, NR2F6, NR4A1, NRAS, NREP, NRP1, NSG1, NUPR1, OBSL1, OFD1, ORAI3, ORC6, ORMDL3, OSBPL9, OXR1,
PAIP2B, PALLD, PARD3B, PARD6B, PARP3, PBX3, PCBP1, PCBP4, PCDHGA11, PCM1, PCNX1, PDCD7, PDIA3, PEX1, PFDN2, PFKL, PFKM, PFN1, PGLS, PHF21A, PHF6, PHLDB2, PIK3CA, PIK3CD, PKD1,
PKDCC, PKM, PLAGL1, PLAT, PLEKHM1, PLIN2, PLPP1, PLPP6, PLS3, PNISR, PNPLA2, PNRC1, PODXL, POLR1F, POLR1HASP, POLR2M, PPARD, PPP2R2A, PPP2R5A, PRDX1, PRKAR2B, PRKD2, PRPF19, PRRC2B, PSEN2,
PSMB1, PSMB10, PSMB8, PSMC6, PTBP1, PTGR3, PTH1R, PTN, PTP4A2, PTPN13, PTPRO, PXDC1, PXDN, QSOX2, RAB11A, RAB14, RAB3B, RAB3IP, RACK1, RAD21, RAE1, RANBP10, RARRES2, RASA2, RASL11A,
RASSF10, RBBP4, RBM12B, RBM17, RBM25, RBM3, RBX1, RCAN1, RCC2, RDX, RELL1, RGS3, RHPN1, RIC1, RIC8B, RIOK3, RNASEH2A, RNF138, RNF19B, RNGTT, ROBO2, RPL3, RPL4, RPL7, RPS3,
RPS6KA2, RPS6KA3, RPS6KB1, RPS7, RPS9, RPSA, RRAD, RTN1, S100A1, SCARF2, SCG5, SCYL3, SDC4, SEC24A, SELENOK, SEMA3B, SEMA3G, SEMA5A, SEPTIN11, SERINC1, SERTAD1, SESTD1, SF3B2, SGK1, SGPL1,
SH3BP4, SHISA3, SIAH1, SINHCAF, SIRPB1, SIRT7, SIX4, SLBP, SLC12A1, SLC12A2, SLC23A1, SLC25A3, SLC25A37, SLC25A5, SLC2A3, SLC38A7, SLC49A4, SLTM, SMAD2, SMIM7, SNCAIP, SNX27, SNX6, SNX9, SOAT1,
SOCS3, SOCS6, SORBS2, SORD, SOSTDC1, SP3, SPARC, SPCS1, SPTBN1, SRSF7, ST13, ST3GAL1, ST6GALNAC3, STAR, STARD7, STAT1, STX1A, SUMO3, SYCE1L, TAF7, TALDO1, TAOK1, TARS3, TBC1D1, TBC1D19,
TCEAL1, TDRD5, TENT2, TENT4A, TERF2, TFAP2A, TFG, THRSP, THSD7A, TIMM8B, TINAGL1, TIPARP, TJP1, TM4SF1, TMBIM6, TMED9, TMEM108, TMEM167A, TMEM25, TMEM64, TMEM65, TNFRSF12A, TNS1, TOB1, TOP2B,
TOR1B, TPI1, TRAF6, TRIB2, TRIP11, TSC22D1, TSPAN12, TUBGCP6, TXNDC5, TXNIP, UAP1, UBTD2, UBXN6, UGT3A2, UQCRFS1, USP7, VAMP2, VAPA, VARS1, VCAM1, VGLL4, VIM, VMP1, VPS35, WDR26,
WDR45B, WDR86, WRNIP1, WT1, WWC2, YPEL3, YWHAZ, ZBED3, ZC3H14, ZCCHC14, ZEB2, ZFAND5, ZFP36, ZFP36L1, ZFYVE1, ZNF207, ZNF362, ZNF366, ZNF516, ZNF546, ZNF616, ZNF664, ZNF692, ZNF704
